Organism: Danio rerio
Source: Gene Ontology annotations
Aspect: biological process
Evidence codes: IBA biological aspect of ancestor; IEA electronic annotation; ISS sequence or structural similarity

Genes annotated directly (8):
- rragcb (Ras-related GTP binding Cb): involved in, IEA
- impact (impact RWD domain protein): involved in, ISS
- rragd (ras-related GTP binding D): involved in, IEA
- kics2 (KICSTOR subunit 2): involved in, ISS; IBA
- nprl3 (NPR3-like, GATOR1 complex subunit): involved in, IEA
- samtor (S-adenosylmethionine sensor upstream of mTORC1): involved in, ISS
- rnf152 (ring finger protein 152): involved in, ISS; IBA
- atf4a (activating transcription factor 4a): involved in, ISS

Genes annotated directly: involved in, IBA (6):
depdc5, itfg2, mios, seh1l, wdr24, wdr59

Further genes annotated to more specific terms (2):
sesn3, sesn4

GO term: cellular response to amino acid starvation
Any process that results in a change in state or activity of a cell (in terms of movement, secretion, enzyme production, gene expression, etc.) as a result of deprivation of amino acids.
Identifier: GO:0034198
Parent terms: is a cellular response to starvation; is a response to amino acid starvation
Child terms with annotated genes: cellular response to leucine starvation (2)
